CLCN2
Homo sapiens, Harmonizome dataset Pathway Commons Protein-Protein Interactions

chloride channel, voltage-sensitive 2. This gene encodes a voltage-gated chloride channel. The encoded protein is a transmembrane protein that maintains chloride ion homeostasis in various cells. Defects in this gene may be a cause of certain epilepsies. Four transcript variants encoding different isoforms have been found for this gene. [provided by RefSeq, Mar 2012] (NCBI Entrez Gene Database, 1181)

Link: http://www.ncbi.nlm.nih.gov/gene/1181
Set type: interacting protein
Association: protein-protein associations from low-throughput or high-throughput protein-protein interaction data
Measurement: association by data aggregation

Genes (12):
- STUB1 (STIP1 homology and U-box containing protein 1)
- MAX (MYC associated transcriptional regulator X)
- MLF1 (myeloid leukemia factor 1)
- NUDCD3 (NudC domain containing 3)
- ATXN1 (ataxin 1)
- PPP1CA (protein phosphatase 1 catalytic subunit alpha)
- SGTA (small glutamine rich tetratricopeptide repeat co-chaperone alpha)
- UBC (ubiquitin C)
- AARSD1 (alanyl-tRNA synthetase domain containing 1)
- BAG2 (BAG cochaperone 2)
- PSMD2 (proteasome 26S subunit ubiquitin receptor, non-ATPase 2)
- MYC (MYC proto-oncogene, bHLH transcription factor)
